Relations of Homo sapiens ADGRF1 in MSigDB transcription factor motif sets, through Pathway Commons

ADGRF1 has its expression controlled by FOXF2; FOXL1; FOXO1; FOXO4; SRY.